gluconeogenesis
Homo sapiens, Gene Ontology annotations

The formation of glucose from noncarbohydrate precursors, such as pyruvate, amino acids and glycerol.

Identifier: GO:0006094
Synonyms: glucose biosynthesis; glucose biosynthetic process
Parent terms: is a glucose metabolic process; is a hexose biosynthetic process
Aspect: biological process
Evidence codes: IBA biological aspect of ancestor; IDA direct assay; IEA electronic annotation; IMP mutant phenotype; ISS sequence or structural similarity; NAS non-traceable author statement; TAS traceable author statement

Genes annotated directly (22):
- GAPDHS (glyceraldehyde-3-phosphate dehydrogenase, spermatogenic): involved in, TAS
- PCK1 (phosphoenolpyruvate carboxykinase 1): involved in, IMP PMID:26971250; IDA PMID:30193097; TAS; IEA; 2 more
- PFKFB2 (6-phosphofructo-2-kinase/fructose-2,6-biphosphatase 2): involved in, NAS PMID:15581487
- PPARGC1A (PPARG coactivator 1 alpha): involved in, NAS PMID:11854298; IDA PMID:16753578; IDA PMID:23142079; IEA
- PC (pyruvate carboxylase): involved in, TAS; IEA; IBA
- RBP4 (retinol binding protein 4): involved in, IMP PMID:18466349; ISS; IEA
- CRY1 (cryptochrome circadian regulator 1): involved in, ISS; IEA
- PFKFB1 (6-phosphofructo-2-kinase/fructose-2,6-biphosphatase 1): involved in, NAS PMID:12379646; TAS PMID:12379646
- ATF4 (activating transcription factor 4): involved in, ISS
- G6PC1 (glucose-6-phosphatase catalytic subunit 1): involved in, IMP PMID:8211187; TAS; IBA; IEA
- SLC25A10 (solute carrier family 25 member 10): involved in, TAS PMID:9733776
- PER2 (period circadian regulator 2): involved in, ISS
- PGM1 (phosphoglucomutase 1): involved in, TAS PMID:8257433
- SLC39A14 (solute carrier family 39 member 14): acts upstream of, ISS
- PCK2 (phosphoenolpyruvate carboxykinase 2, mitochondrial): involved in, TAS; IEA; IBA
- PFKFB3 (6-phosphofructo-2-kinase/fructose-2,6-biphosphatase 3): involved in, NAS PMID:15581487
- CRTC2 (CREB regulated transcription coactivator 2): involved in, ISS; IEA
- PGK2 (phosphoglycerate kinase 2): involved in, IBA
- FBP1 (fructose-bisphosphatase 1): involved in, IMP PMID:19259699; IMP PMID:20096900; TAS; ISS; 2 more
- SLC37A4 (solute carrier family 37 member 4): involved in, TAS
- GPI (glucose-6-phosphate isomerase): involved in, TAS; IEA; IBA
- PFKFB4 (6-phosphofructo-2-kinase/fructose-2,6-biphosphatase 4): involved in, NAS PMID:15581487

Genes annotated directly: involved in, TAS; IBA; IEA (5):
FBP2 G6PC2 G6PC3 PGK1 TPI1

Genes annotated directly: involved in, TAS; IEA (9):
ALDOA, ALDOB, ALDOC, ENO1, ENO2, ENO3, GAPDH, PGAM1, PGAM2

Genes annotated directly: involved in, IEA (5):
GOT1, SLC25A11, SDS, SLC25A13, MDH2

Complexes and other annotated entities (4):
- 6-phosphofructo-2-kinase/fructose-2,6-biphosphatase 1 complex: involved in, NAS PMID:12379646
- 6-phosphofructo-2-kinase/fructose-2,6-biphosphatase 2 complex: involved in, NAS PMID:15581487
- 6-phosphofructo-2-kinase/fructose-2,6-biphosphatase 3 complex: involved in, NAS PMID:15581487
- 6-phosphofructo-2-kinase/fructose-2,6-biphosphatase 4 complex: involved in, NAS PMID:15581487
